muscular atrophy
Danio rerio, Alliance of Genome Resources disease annotations

Derangement in size and number of muscle fibers occurring with aging, reduction in blood supply, or following immobilization, prolonged weightlessness, malnutrition, and particularly in denervation.

Identifier: DOID:767
Synonyms: amyotrophia; muscle atrophies; Muscle Atrophy; muscle wasting; Muscular Atrophies; Neurogenic Muscular Atrophies
Parent terms: is a myopathy; is a Neuromuscular Manifestations; is a Atrophy
Child terms with annotated genes: Allan-Herndon-Dudley syndrome (1); lethal congenital contracture syndrome 3 (2); Wieacker-Wolff syndrome (1); Miyoshi muscular dystrophy (3)
Evidence codes: IEA electronic annotation

Associated genes (68):
- aifm1 (apoptosis inducing factor mitochondria associated 1): marker via orthology, IEA based on Aifm1 (Rno)
- ak1 (adenylate kinase 1): marker via orthology, IEA based on Ak1 (Rno)
- apaf1 (apoptotic peptidase activating factor 1): marker via orthology, IEA based on Apaf1 (Rno)
- ar (androgen receptor): implicated via orthology, IEA based on Ar (Rno)
- atp5f1a (ATP synthase F1 subunit alpha): marker via orthology, IEA based on Atp5f1a (Rno)
- baxa (BCL2 associated X, apoptosis regulator a): marker via orthology, IEA based on Bax (Rno)
- bcl2a (BCL2 apoptosis regulator a): marker via orthology, IEA based on Bcl2 (Rno)
- cast (calpastatin): marker via orthology, IEA based on Cast (Rno)
- cav1 (caveolin 1): implicated via orthology, IEA based on CAV1 (Hsa)
- ccng1 (cyclin G1): marker via orthology, IEA based on Ccng1 (Rno)
- cebpb (CCAAT enhancer binding protein beta): marker via orthology, IEA based on CEBPB (Hsa)
- cfl1 (cofilin 1): marker via orthology, IEA based on Cfl1 (Rno)
- chuk (component of inhibitor of nuclear factor kappa B kinase complex): implicated via orthology, IEA based on Chuk (Rno)
- col1a2 (collagen, type I, alpha 2): marker via orthology, IEA based on Col1a2 (Rno)
- ctsl.1 (cathepsin L.1): marker via orthology, IEA based on Ctsl (Rno)
- ctsla (cathepsin La): marker via orthology, IEA based on Ctsl (Rno)
- ctslb.4 (ctslb.4): marker via orthology, IEA based on Ctsl (Rno)
- dag1 (dystroglycan 1): marker via orthology, IEA based on Dag1 (Rno)
- eif2b5 (eukaryotic translation initiation factor 2B subunit epsilon): implicated via orthology, IEA based on Eif2b5 (Rno)
- eif2s1a (eukaryotic translation initiation factor 2B subunit alpha a): marker via orthology, IEA based on Eif2s1 (Rno)
- eif2s1b (eukaryotic translation initiation factor 2 subunit alpha b): marker via orthology, IEA based on Eif2s1 (Rno)
- endog (endonuclease G): marker via orthology, IEA based on Endog (Rno)
- fabp4a (fatty acid binding protein 4a): marker via orthology, IEA based on Fabp4 (Rno)
- fabp4b (fatty acid binding protein 4b): marker via orthology, IEA based on Fabp4 (Rno)
- fbxo32 (F-box protein 32): implicated via orthology, IEA based on Fbxo32 (Rno)
- foxo4 (forkhead box O4): marker via orthology, IEA based on Foxo4 (Rno)
- ghra (growth hormone receptor a): marker via orthology, IEA based on Ghr (Rno)
- ghrb (growth hormone receptor b): marker via orthology, IEA based on Ghr (Rno)
- homer2 (homer scaffold protein 2): marker via orthology, IEA based on Homer2 (Rno)
- hsp90ab1 (heat shock protein 90 alpha family class B member 1): marker via orthology, IEA based on Hsp90ab1 (Rno)
- igf1 (insulin like growth factor 1): marker via orthology, IEA based on IGF1 (Hsa)
- ikbkb (inhibitor of nuclear factor kappa B kinase subunit beta): implicated via orthology, IEA based on Ikbkb (Rno)
- il6 (interleukin 6 (interferon, beta 2)): marker via orthology, IEA based on IL6 (Hsa)
- mfn2 (mitofusin 2): marker via orthology, IEA based on Mfn2 (Rno)
- mhc1uba (major histocompatibility complex class I UBA): implicated via orthology, IEA based on HFE (Hsa)
- mhc1uma (major histocompatibility complex class I UMA): implicated via orthology, IEA based on HFE (Hsa)
- mhc1zba (major histocompatibility complex class I ZBA): implicated via orthology, IEA based on HFE (Hsa)
- mhc1zca (major histocompatibility complex class I ZCA): implicated via orthology, IEA based on HFE (Hsa)
- mhc1zda (major histocompatibility complex class I ZDA): implicated via orthology, IEA based on HFE (Hsa)
- mhc1zea (major histocompatibility complex class I ZEA): implicated via orthology, IEA based on HFE (Hsa)
- mhc1zfa (major histocompatibility complex class I ZFA): implicated via orthology, IEA based on HFE (Hsa)
- mhc1zja (major histocompatibility complex class I ZJA): implicated via orthology, IEA based on HFE (Hsa)
- mstna (myostatin a): marker via orthology, IEA based on Mstn (Rno)
- mstnb (myostatin b): marker via orthology, IEA based on Mstn (Rno)
- mtmr4 (myotubularin related protein 4): marker via orthology, IEA based on Mtmr4 (Rno)
- mtor (mechanistic target of rapamycin kinase): implicated via orthology, IEA based on Mtor (Rno)
- nedd4a (NEDD4 E3 ubiquitin protein ligase a): marker via orthology, IEA based on Nedd4 (Rno)
- nfkbiab (nuclear factor of kappa light polypeptide gene enhancer in B-cells inhibitor, alpha b): marker via orthology, IEA based on Nfkbia (Rno)
- nr3c1 (nuclear receptor subfamily 3, group C, member 1 (glucocorticoid receptor)): marker via orthology, IEA based on Nr3c1 (Rno)
- opa1 (OPA1 mitochondrial dynamin like GTPase): marker via orthology, IEA based on Opa1 (Rno)
- ppargc1a (peroxisome proliferator-activated receptor gamma, coactivator 1 alpha): marker via orthology, IEA based on Ppargc1a (Rno)
- relb (RELB proto-oncogene, NF-kB subunit): implicated via orthology, IEA based on Relb (Rno)
- rps6kb1a (ribosomal protein S6 kinase B1a): marker via orthology, IEA based on Rps6kb1 (Rno)
- rps6kb1b (ribosomal protein S6 kinase B1b): marker via orthology, IEA based on Rps6kb1 (Rno)
- serpine1 (serpin peptidase inhibitor, clade E (nexin, plasminogen activator inhibitor type 1), member 1): marker via orthology, IEA based on Serpine1 (Rno)
- si:dkey-239j18.2 (si:dkey-239j18.2): marker via orthology, IEA based on Ctsl (Rno)
- tfr1a (transferrin receptor 1a): marker via orthology, IEA based on Tfrc (Rno)
- tfr1b (transferrin receptor 1b): marker via orthology, IEA based on Tfrc (Rno)
- tgif1 (TGFB-induced factor homeobox 1): marker via orthology, IEA based on Tgif1 (Rno)
- timm23a (translocase of inner mitochondrial membrane 23 homolog a (yeast)): marker via orthology, IEA based on Timm23 (Rno)
- tomm20a (translocase of outer mitochondrial membrane 20): marker via orthology, IEA based on Tomm20 (Rno)
- tomm20b (translocase of outer mitochondrial membrane 20b): marker via orthology, IEA based on Tomm20 (Rno)
- trim63a (tripartite motif containing 63a): marker via orthology, IEA based on Trim63 (Rno)
- trim63b (tripartite motif containing 63b): marker via orthology, IEA based on Trim63 (Rno)
- zgc:153993 (zgc:153993): marker via orthology, IEA based on Bax (Rno)
- zgc:174153 (zgc:174153): marker via orthology, IEA based on Ctsl (Rno)
- zgc:174154 (zgc:174154): marker via orthology, IEA based on Ctsl (Rno)
- zgc:174855 (zgc:174855): marker via orthology, IEA based on Ctsl (Rno)

Further genes annotated to more specific terms (7):
ano5a, ano5b, dysf, pip5k1ca, pip5k1cb, slc16a2, zc4h2
